GO term: signaling receptor activator activity
Species: Drosophila melanogaster
Database: Gene Ontology annotations
Description: The function of interacting (directly or indirectly) with receptors such that the proportion of receptors in the active form is increased.
Identifier: GO:0030546
Synonyms: signalling receptor activator activity
Parent terms: is a signaling receptor regulator activity; is a molecular function activator activity
Child terms with annotated genes: transmembrane receptor protein tyrosine kinase activator activity (5); receptor ligand activity (119)
Aspect: molecular function
Evidence codes: IDA direct assay

Genes annotated directly (1):
- tsl (torso-like): enables, IDA (has input tor; part of torso signaling pathway) PMID:28087630

Further genes annotated to more specific terms (123):
- Acp32CD (Accessory gland protein 32CD)
- Acp33A (Accessory gland-specific peptide 33A)
- Acp36DE (Accessory gland protein 36DE)
- Acp98AB (Accessory gland protein 98AB)
- Actbeta (Activin-beta)
- Akh (Adipokinetic hormone)
- Ama (Amalgam)
- amn (amnesiac)
- AstA (Allatostatin A)
- AstC (Allatostatin C)
- AstCC (Allatostatin double C)
- bnl (branchless)
- boss (bride of sevenless)
- Burs (Bursicon)
- Capa (Capability)
- CCAP (Crustacean cardioactive peptide)
- CCHa1 (CCHamide-1)
- CCHa2 (CCHamide-2)
- CG12517 (uncharacterized protein)
- CG14069 (uncharacterized protein)
- CG15515 (uncharacterized protein)
- CG17739 (uncharacterized protein)
- CG1791 (uncharacterized protein)
- CG31832 (uncharacterized protein)
- CG41520 (uncharacterized protein)
- CG9593 (uncharacterized protein)
- cmpy (crimpy)
- CNMa (CNMamide)
- Crz (Corazonin)
- daw (dawdle)
- Delta (delta)
- Dh31 (Diuretic hormone 31)
- Dh44 (Diuretic hormone 44)
- Diedel (diedel)
- dpp (decapentaplegic)
- Dsk (Drosulfakinin)
- Dup99B (Ductus ejaculatorius peptide 99B)
- egr (eiger)
- Eh (Eclosion hormone)
- ETH (Ecdysis triggering hormone)
- FMRFa (FMRFamide)
- fog (folded gastrulation)
- gbb (glass bottom boat)
- Gbp1 (Growth-blocking peptide 1)
- Gbp2 (Growth-blocking peptide 2)
- Gbp3 (Growth-blocking peptide 3)
- Gpa2 (Glycoprotein hormone alpha 2)
- Gpb5 (Glycoprotein hormone beta 5)
- grk (gurken)
- hh (hedgehog)
- Hug (Hugin)
- Ilp1 (Insulin-like peptide 1)
- Ilp2 (Insulin-like peptide 2)
- Ilp3 (Insulin-like peptide 3)
- Ilp4 (Insulin-like peptide 4)
- Ilp5 (Insulin-like peptide 5)
- Ilp6 (Insulin-like peptide 6)
- Ilp7 (Insulin-like peptide 7)
- Ilp8 (Insulin-like peptide 8)
- ITP (Ion transport peptide)
- jeb (jelly belly)
- Krn (Keren)
- Lk (Leucokinin)
- Manf (Mesencephalic astrocyte-derived neurotrophic factor)
- mav (maverick)
- Mip (Myoinhibiting peptide precursor)
- miple1 (midkine and pleiotrophin 1)
- miple2 (midkine and pleiotrophin 2)
- Ms (Myosuppressin)
- myo (myoglianin)
- natalisin (natalisin)
- NPF (neuropeptide F)
- Nplp1 (Neuropeptide-like precursor 1)
- Nplp2 (Neuropeptide-like precursor 2)
- Nplp3 (Neuropeptide-like precursor 3)
- Nplp4 (Neuropeptide-like precursor 4)
- NT1 (Neurotrophin 1)
- Orcokinin (orcokinin)
- orion (orion)
- Pburs (Partner of Bursicon)
- Pdf (Pigment-dispersing factor)
- Proc (Proctolin)
- Ptth (Prothoracicotropic hormone)
- Pvf1 (PDGF- and VEGF-related factor 1)
- Pvf2 (PDGF- and VEGF-related factor 2)
- Pvf3 (PDGF- and VEGF-related factor 3)
- pyr (pyramus)
- RYa (RYamide)
- scw (screw)
- Sema1a (Semaphorin 1a)
- Sema1b (Semaphorin 1b)
- Sema2a (Semaphorin 2a)
- Sema2b (Semaphorin 2b)
- Sema5c (Semaphorin 5c)
- Ser (Serrate)
- Sgsf (Salivary gland-derived secreted factor)
- shv (shriveled)
- SIFa (SIFamide)
- sNPF (short neuropeptide F precursor)
- SP (Sex Peptide)
- spi (spitz)
- spz (spatzle)
- spz3 (spatzle 3)
- spz4 (spatzle 4)
- spz5 (spatzle 5)
- spz6 (spatzle 6)
- ths (thisbe)
- Tk (Tachykinin)
- Tollo (tollo)
- Trissin (trissin)
- trk (trunk)
- upd1 (unpaired 1)
- upd2 (unpaired 2)
- upd3 (unpaired 3)
- vn (vein)
- wg (wingless)
- Wnt10 (Wnt oncogene analog 10)
- Wnt2 (Wnt oncogene analog 2)
- Wnt4 (Wnt oncogene analog 4)
- Wnt5 (Wnt oncogene analog 5)
- Wnt6 (Wnt oncogene analog 6)
- wntD (wnt inhibitor of Dorsal)
- wry (weary)
